Relations of Homo sapiens AKAP9 in MSigDB transcription factor motif sets, through Pathway Commons

AKAP9 has its expression controlled by LEF1; NKX2-1; REPIN1.